Organism: Homo sapiens
Source: Gene Ontology annotations
Aspect: molecular function
Evidence codes: IDA direct assay

Genes annotated directly (1):
- SLU7 (spliceosome associated SLU7): enables, IDA PMID:10197984

GO term: second spliceosomal transesterification activity
Catalysis of the second transesterification reaction of spliceosomal mRNA splicing. Ligation of the two exons occurs via a transesterification reaction where the free 3'-hydroxyl group of the 5' exon is the nucleophile attacking the 3' splice site. Non-expressed sequences are now detached from the exons. In cis splicing, the intron is in a lariat structure.
Identifier: GO:0000386
Parent terms: is a catalytic activity, acting on RNA
